# SB202190

Organism: Homo sapiens
Source: DGIdb

Targets (35):
- CBX1 (chromobox 1): DTC
- CLK4 (CDC like kinase 4): DTC
- CSNK1A1 (casein kinase 1 alpha 1): DTC
- CSNK1E (casein kinase 1 epsilon): DTC
- CYP1A2 (cytochrome P450 family 1 subfamily A member 2): DTC
- CYP2C19 (cytochrome P450 family 2 subfamily C member 19): DTC
- CYP2C9 (cytochrome P450 family 2 subfamily C member 9): DTC
- CYP2D6 (cytochrome P450 family 2 subfamily D member 6 (gene/pseudogene)): DTC
- CYP3A4 (cytochrome P450 family 3 subfamily A member 4): DTC
- EGFR (epidermal growth factor receptor): DTC
- EHMT2 (euchromatic histone lysine methyltransferase 2): DTC
- FRK (fyn related Src family tyrosine kinase): DTC
- GAK (cyclin G associated kinase): DTC
- GMNN (geminin DNA replication inhibitor): DTC
- HSD17B10 (hydroxysteroid 17-beta dehydrogenase 10): DTC
- IGF1R (insulin like growth factor 1 receptor): DTC
- MAP4K4 (mitogen-activated protein kinase kinase kinase kinase 4): DTC
- MAPK1 (mitogen-activated protein kinase 1): DTC
- MAPK10 (mitogen-activated protein kinase 10): DTC
- MAPK11 (mitogen-activated protein kinase 11): DTC
- MAPK12 (mitogen-activated protein kinase 12): DTC
- MAPK14 (mitogen-activated protein kinase 14): inhibitor; DTC, GuideToPharmacology
- MAPK8 (mitogen-activated protein kinase 8): DTC
- MAPK9 (mitogen-activated protein kinase 9): DTC
- MPHOSPH8 (M-phase phosphoprotein 8): DTC
- NTRK2 (neurotrophic receptor tyrosine kinase 2): DTC
- NTRK3 (neurotrophic receptor tyrosine kinase 3): DTC
- PRKACA (protein kinase cAMP-activated catalytic subunit alpha): DTC
- PRKD3 (protein kinase D3): DTC
- PTK6 (protein tyrosine kinase 6): DTC
- RIPK2 (receptor interacting serine/threonine kinase 2): DTC
- ROS1 (ROS proto-oncogene 1, receptor tyrosine kinase): DTC
- STK36 (serine/threonine kinase 36): DTC
- TNIK (TRAF2 and NCK interacting kinase): DTC
- YES1 (YES proto-oncogene 1, Src family tyrosine kinase): DTC
